Organism: Homo sapiens
Source: Enrichr library Rummagene signatures
Set type: gene sets mined from supplementary tables of open-access papers
Resource: https://rummagene.com/

Labelled up (62):
- ACTL6A (actin like 6A)
- ACVR1 (activin A receptor type 1)
- API5 (apoptosis inhibitor 5)
- BMPR1A (bone morphogenetic protein receptor type 1A)
- BMPR1B (bone morphogenetic protein receptor type 1B)
- CDYL (chromodomain Y like)
- CENATAC (centrosomal AT-AC splicing factor)
- CLK3 (CDC like kinase 3)
- DNTTIP1 (deoxynucleotidyltransferase terminal interacting protein 1)
- DOT1L (DOT1 like histone lysine methyltransferase)
- DPY30 (dpy-30 histone methyltransferase complex regulatory subunit)
- DRAP1 (DR1 associated protein 1)
- ELF1 (E74 like ETS transcription factor 1)
- FOCAD (focadhesin)
- FOXK1 (forkhead box K1)
- GATA3 (GATA binding protein 3)
- HELZ (helicase with zinc finger)
- HIVEP2 (HIVEP zinc finger 2)
- HMG20A (high mobility group 20A)
- KDM2A (lysine demethylase 2A)
- KDM4A (lysine demethylase 4A)
- KMT2A (lysine methyltransferase 2A)
- LAMTOR2 (late endosomal/lysosomal adaptor, MAPK and MTOR activator 2)
- LARP7 (La ribonucleoprotein 7, transcriptional regulator)
- MAB21L1 (mab-21 like 1)
- MED23 (mediator complex subunit 23)
- MEN1 (menin 1)
- MSL3 (MSL complex subunit 3)
- MXI1 (MAX interactor 1, dimerization protein)
- NSFL1C (NSFL1 cofactor)
- OGA (O-GlcNAcase)
- PCGF1 (polycomb group ring finger 1)
- PHF14 (PHD finger protein 14)
- PHF6 (PHD finger protein 6)
- PHOX2A (paired like homeobox 2A)
- PPP2R5C (protein phosphatase 2 regulatory subunit B'gamma)
- RAB7A (RAB7A, member RAS oncogene family)
- RANBP1 (RAN binding protein 1)
- RNF20 (ring finger protein 20)
- SIK2 (salt inducible kinase 2)
- SKIC2 (SKI2 subunit of superkiller complex)
- SKIC8 (SKI8 subunit of superkiller complex)
- SMAD4 (SMAD family member 4)
- SMAD5 (SMAD family member 5)
- SMCHD1 (structural maintenance of chromosomes flexible hinge domain containing 1)
- SPPL3 (signal peptide peptidase like 3)
- TGIF2LX (TGFB induced factor homeobox 2 like X-linked)
- TGIF2LY (TGFB induced factor homeobox 2 like Y-linked)
- TMEM41B (transmembrane protein 41B)
- TSC1 (TSC complex subunit 1)
- TSC2 (TSC complex subunit 2)
- UBE2A (ubiquitin conjugating enzyme E2 A)
- UBE2H (ubiquitin conjugating enzyme E2 H)
- UBE4B (ubiquitination factor E4B)
- USP19 (ubiquitin specific peptidase 19)
- VPS33A (VPS33A core subunit of CORVET and HOPS complexes)
- WAC (WW domain containing adaptor with coiled-coil)
- ZBTB12 (zinc finger and BTB domain containing 12)
- ZBTB14 (zinc finger and BTB domain containing 14)
- ZFX (zinc finger protein X-linked)
- ZMYND8 (zinc finger MYND-type containing 8)
- ZNF800 (zinc finger protein 800)

Set: PMC8203616-42003 2021 2272 MOESM9 ESM.xlsx-Up regulating-Gene
Study: PMC8203616
